Organism: Rattus norvegicus
Source: Rat Genome Database disease ontology annotations
Evidence codes: ISO sequence orthology

Genes annotated directly (2):
- Comt (catechol-O-methyltransferase): susceptibility, ISO PMID:22070166
- Nos3 (nitric oxide synthase 3): susceptibility, ISO PMID:23612386

Disease: Child Behavior Disorders
Disturbances considered to be pathological based on age and stage appropriateness, e.g., conduct disturbances and anaclitic depression. This concept does not include psychoneuroses, psychoses, or personality disorders with fixed patterns.
Identifier: DOID:9007370
Parent terms: is a Neurodevelopmental Disorders
